Organism: Homo sapiens
Source: Probes & Drugs

Targets (4):
- EGLN1 (egl-9 family hypoxia inducible factor 1): inhibitor; biochemical pActivity 9.7; cellular pActivity 9.7
- EGLN2 (egl-9 family hypoxia inducible factor 2): inhibitor; biochemical pActivity 9.7
- EGLN3 (egl-9 family hypoxia inducible factor 3): inhibitor; biochemical pActivity 8.46
- KCNH2 (potassium voltage-gated channel subfamily H member 2): biochemical pActivity 5.09

Compound: compound 6ee [PMID: 22364528]
